# PHF21A (PHD finger protein 21A)

Organism: Homo sapiens
Source: RegNetwork

Targets (6):
- RCOR1 (REST corepressor 1)
- HDAC2 (histone deacetylase 2)
- KDM1A (lysine demethylase 1A)
- HDAC1 (histone deacetylase 1)
- LPXN (leupaxin)
- HMG20B (high mobility group 20B)
